# response to ethanol

Organism: Homo sapiens
Source: Gene Ontology annotations
Aspect: biological process
Evidence codes: IDA direct assay; IEA electronic annotation; ISS sequence or structural similarity

Any process that results in a change in state or activity of a cell or an organism (in terms of movement, secretion, enzyme production, gene expression, etc.) as a result of an ethanol stimulus.

Genes annotated directly (10):
- ADH7 (alcohol dehydrogenase 7 (class IV), mu or sigma polypeptide): involved in, IDA PMID:9600267
- CHRNB2 (cholinergic receptor nicotinic beta 2 subunit): involved in, ISS
- GOT2 (glutamic-oxaloacetic transaminase 2): involved in, IDA PMID:9537447
- GRIN1 (glutamate ionotropic receptor NMDA type subunit 1): involved in, IDA PMID:18445116
- GRIN2A (glutamate ionotropic receptor NMDA type subunit 2A): involved in, IDA PMID:18445116; IEA
- GRIN2B (glutamate ionotropic receptor NMDA type subunit 2B): involved in, IDA PMID:18445116; IEA
- GRIN3A (glutamate ionotropic receptor NMDA type subunit 3A): involved in, IDA PMID:17502428; IDA PMID:18445116
- SDF4 (stromal cell derived factor 4): involved in, ISS PMID:18355758
- SOD1 (superoxide dismutase 1): involved in, ISS
- TH (tyrosine hydroxylase): involved in, IDA PMID:18343820

Genes annotated directly: involved in, IEA (101):
- ATP5F1A (ATP synthase F1 subunit alpha)
- APP (amyloid beta precursor protein)
- TBXA2R (thromboxane A2 receptor)
- CLDN3 (claudin 3)
- ELK1 (ETS transcription factor ELK1)
- CREB1 (cAMP responsive element binding protein 1)
- S100A8 (S100 calcium binding protein A8)
- SPI1 (Spi-1 proto-oncogene)
- IL13 (interleukin 13)
- RPL10A (ribosomal protein L10a)
- CLDN5 (claudin 5)
- CPT1A (carnitine palmitoyltransferase 1A)
- TBXAS1 (thromboxane A synthase 1)
- BAK1 (BCL2 antagonist/killer 1)
- NPY5R (neuropeptide Y receptor Y5)
- TNFRSF11A (TNF receptor superfamily member 11a)
- TGFB1 (transforming growth factor beta 1)
- PENK (proenkephalin)
- RGS2 (regulator of G protein signaling 2)
- FOS (Fos proto-oncogene, AP-1 transcription factor subunit)
- CA3 (carbonic anhydrase 3)
- GABBR1 (gamma-aminobutyric acid type B receptor subunit 1)
- G6PD (glucose-6-phosphate dehydrogenase)
- FGFR2 (fibroblast growth factor receptor 2)
- PTH (parathyroid hormone)
- RBP4 (retinol binding protein 4)
- GRIA1 (glutamate ionotropic receptor AMPA type subunit 1)
- AVP (arginine vasopressin)
- IL2 (interleukin 2)
- ADCYAP1R1 (ADCYAP receptor type I)
- PARP1 (poly(ADP-ribose) polymerase 1)
- RARA (retinoic acid receptor alpha)
- NR0B2 (nuclear receptor subfamily 0 group B member 2)
- CDO1 (cysteine dioxygenase type 1)
- CD4 (CD4 molecule)
- VCAM1 (vascular cell adhesion molecule 1)
- NAPEPLD (N-acyl phosphatidylethanolamine phospholipase D)
- LHX8 (LIM homeobox 8)
- TDO2 (tryptophan 2,3-dioxygenase)
- S100B (S100 calcium binding protein B)
- KCNC2 (potassium voltage-gated channel subfamily C member 2)
- PPARA (peroxisome proliferator activated receptor alpha)
- FAAH (fatty acid amide hydrolase)
- ACTG2 (actin gamma 2, smooth muscle)
- MT-CO2 (mitochondrially encoded cytochrome c oxidase II)
- RGS4 (regulator of G protein signaling 4)
- NPPC (natriuretic peptide C)
- PNOC (prepronociceptin)
- GRM5 (glutamate metabotropic receptor 5)
- CASP9 (caspase 9)
- SLC10A1 (solute carrier family 10 member 1)
- CDK1 (cyclin dependent kinase 1)
- CCND1 (cyclin D1)
- OPRD1 (opioid receptor delta 1)
- OPRK1 (opioid receptor kappa 1)
- CSF3 (colony stimulating factor 3)
- OXCT1 (3-oxoacid CoA-transferase 1)
- CARTPT (CART prepropeptide)
- CASP3 (caspase 3)
- GSTP1 (glutathione S-transferase pi 1)
- RPL15 (ribosomal protein L15)
- BIRC2 (baculoviral IAP repeat containing 2)
- CYP7A1 (cytochrome P450 family 7 subfamily A member 1)
- DAGLA (diacylglycerol lipase alpha)
- BGLAP (bone gamma-carboxyglutamate protein)
- MSTN (myostatin)
- CNR2 (cannabinoid receptor 2)
- DMAP1 (DNA methyltransferase 1 associated protein 1)
- CLDN18 (claudin 18)
- DRD2 (dopamine receptor D2)
- HPGD (15-hydroxyprostaglandin dehydrogenase)
- FGF2 (fibroblast growth factor 2)
- MT-ND4 (mitochondrially encoded NADH dehydrogenase 4)
- CASP8 (caspase 8)
- STAT3 (signal transducer and activator of transcription 3)
- PRKCA (protein kinase C alpha)
- FOSB (FosB proto-oncogene, AP-1 transcription factor subunit)
- ALAD (aminolevulinate dehydratase)
- GFAP (glial fibrillary acidic protein)
- POLB (DNA polymerase beta)
- TNF (tumor necrosis factor)
- FGF19 (fibroblast growth factor 19)
- DNMT3A (DNA methyltransferase 3 alpha)
- TACR1 (tachykinin receptor 1)
- ABAT (4-aminobutyrate aminotransferase)
- SLC2A4 (solute carrier family 2 member 4)
- ALAS1 (5'-aminolevulinate synthase 1)
- CBL (Cbl proto-oncogene)
- HMGCS2 (3-hydroxy-3-methylglutaryl-CoA synthase 2)
- LEP (leptin)
- SREBF1 (sterol regulatory element binding transcription factor 1)
- FECH (ferrochelatase)
- EEF2 (eukaryotic translation elongation factor 2)
- CYBB (cytochrome b-245 beta chain)
- PSMD14 (proteasome 26S subunit, non-ATPase 14)
- CAT (catalase)
- CLDN1 (claudin 1)
- SLC6A3 (solute carrier family 6 member 3)
- TAT (tyrosine aminotransferase)
- MYD88 (MYD88 innate immune signal transduction adaptor)
- GATA3 (GATA binding protein 3)

Shown not to apply (1):
- DRD3 (dopamine receptor D3): involved in, ISS

Further genes annotated to more specific terms (13):
- GAL (galanin and GMAP prepropeptide)
- PRKAA1 (protein kinase AMP-activated catalytic subunit alpha 1)
- GLRA1 (glycine receptor alpha 1)
- HCRT (hypocretin neuropeptide precursor)
- DRD4 (dopamine receptor D4)
- CRHBP (corticotropin releasing hormone binding protein)
- ADCY7 (adenylate cyclase 7)
- DBH (dopamine beta-hydroxylase)
- CCL7 (C-C motif chemokine ligand 7)
- OPRM1 (opioid receptor mu 1)
- SLC23A2 (solute carrier family 23 member 2)
- SOD2 (superoxide dismutase 2)
- GLRA2 (glycine receptor alpha 2)

Identifier: GO:0045471
Parent terms: is a response to alcohol
Child terms with annotated genes: behavioral response to ethanol (10); cellular response to ethanol (12)
